# response to trichostatin A

Organism: Mus musculus
Source: Gene Ontology annotations
Aspect: biological process
Evidence codes: ISO sequence orthology

Any process that results in a change in state or activity of a cell or an organism (in terms of movement, secretion, enzyme production, gene expression, etc.) as a result of a trichostatin A stimulus.

Genes annotated directly (1):
- Hnf4a (hepatic nuclear factor 4, alpha): involved in, ISO

Further genes annotated to more specific terms (6):
Actr3, Ezh2, Hdac2, Hdac8, Mef2c, Mir208b

Identifier: GO:0035983
Parent terms: is a response to antibiotic; is a response to nitrogen compound; is a response to oxygen-containing compound
Child terms with annotated genes: cellular response to trichostatin A (6)
